# MGMT human tf ARCHS4 coexpression

Organism: Homo sapiens
Source: Enrichr library ARCHS4 TFs Coexp
Set type: genes whose expression correlates most with the named gene across public RNA-seq samples
Resource: http://amp.pharm.mssm.edu/archs4

Genes (299):
ABRACL, AC002985.3, AC005480.1, AC007969.5, AC012314.1, AC012314.2, AC012314.3, AC012314.4, AC012314.5, AC012314.6, AC016712.2, AC020983.5, AC021016.7, AC079250.1, AC104532.2, AC104651.2, AC104978.1, AGTRAP, AL691477.1, ALDH8A1, ANKMY2, AP000936.1, APOBEC4, APRT, ARFIP2,
ARPC3P2, ATP5MC2, ATP5MC2P4, ATP5MGP2, BACC1, BCORP1, BICD2, BIN2P1, C12orf42, C19orf53, C1orf56, CD3G, CD63, CD8B2, CDK7P1, CEACAM21, CH507-42P11.1, CHCHD2P2, CHCHD2P7, CNN2P1, COPE, COX4I1P2, COX5B, COX6B1, COX7CP1,
CTA-351J1.1, CTA-85E5.6, CTB-47B8.1, CTB-88F18.3, CTC-232H10.1, CTC-329H14.1, CTC-448F2.3, CTC-484M2.1, CTD-2073O6.1, CTD-2192J16.15, CTD-2206G10.2, CTD-3107M8.2, DAZAP2P1, DCXR, DDT, DERL3, DHRS4, DMAC1, ECHS1, EDEM2, EEF1B2, EEF1B2P4, EID3, EIF1P3, EIF1P7,
EIF5AP4, EMBP1, EMG1, FAM174C, FAU, FRG1JP, FRG1KP, FUOM, GAGE12B, GCHFR, GLYCTK, GMFG, GNG5, GPS2P1, GTPBP8, H2AJ, HCFC1R1, HCG4P3, HLA-DRB8, HMGN2P23, HNRNPA1P15, HNRNPA1P38, HNRNPA1P39, HNRNPA1P4, HNRNPA1P42,
HNRNPA1P6, HNRNPA1P63, HNRNPA1P70, HNRNPKP2, HNRNPKP4, HOXB7, IFT46, IL18RAP, INTS15, IPO8P1, JOSD2, KDF1, KMT5C, LRRC37BP1, MATK, MCRIP2, METTL26, MMEL1, MOCS3, MOGAT3, MRPL12, MRPL28, MRPL52, MRPL53, MTX2,
NAGPA, NDUFA12, NDUFB10, NDUFB2, NDUFB4P1, NDUFB8P2, NOSIP, NPM1P5, OTUB1, PDILT, PGLS, PHB1P10, PLAC8, POLD4, PPIAP6, PRKRIP1, PSMB9, PSME2, PTP4A2P2, PYM1, RABAC1, RABGGTA, RANP1, RCBTB2, RP1-140K8.2,
RP1-278E11.3, RP1-40G4P.1, RP11-137N23.1, RP11-157F20.1, RP11-168J18.6, RP11-169K16.8, RP11-170M17.2, RP11-178D12.2, RP11-20O24.1, RP11-20O24.4, RP11-221H10.2, RP11-259F16.3, RP11-259P15.1, RP11-274E7.2, RP11-291L19.1, RP11-296P7.4, RP11-317N8.4, RP11-336N8.3, RP11-345J4.6, RP11-346C16.4, RP11-353H3.1, RP11-364B6.2, RP11-365F18.1, RP11-401L13.4, RP11-415I12.1,
RP11-454H13.1, RP11-459A10.1, RP11-466H18.1, RP11-475C16.1, RP11-477G18.1, RP11-531F16.3, RP11-548K12.1, RP11-553N16.1, RP11-555K12.2, RP11-561B11.1, RP11-564A8.4, RP11-57C19.2, RP11-592N21.1, RP11-599J14.2, RP11-627K11.1, RP11-681N23.1, RP11-69L16.5, RP11-713C19.2, RP11-777J24.1, RP11-778D9.4, RP11-864N7.2, RP11-889L3.1, RP11-9L18.2, RP13-977J11.5, RP3-423B22.5,
RP3-445O10.1, RP3-476K8.4, RP4-612B18.1, RPL10AP2, RPL10P15, RPL12P29, RPL13, RPL13AP3, RPL18AP15, RPL23AP61, RPL30P4, RPL31P11, RPL31P49, RPL32, RPL32P9, RPL36, RPL36AP13, RPL36AP21, RPL36AP43, RPL36P18, RPL37AP8, RPL3P4, RPL3P9, RPL5P28, RPL7AP26,
RPL7AP34, RPL7AP7, RPL7P19, RPL7P23, RPL7P35, RPL7P44, RPL7P6, RPL9P25, RPL9P7, RPLP1, RPLP2, RPP21, RPP25L, RPS10P27, RPS11P5, RPS12, RPS12P27, RPS12P28, RPS12P5, RPS14, RPS15AP1, RPS19, RPS19P3, RPS21P4, RPS24P8,
RPS26P13, RPS26P15, RPS26P47, RPS27AP1, RPS28, RPS6P20, RPS9, RPS9P1, RPSAP18, RPSAP47, RTRAF, SAC3D1, SDR42E2, SELENOH, SEPHS1P1, SERF2, SLC17A4, SLC25A13, SNRPCP13, SNRPCP2, SNRPD2, SNRPEP5, SUB1P1, TAMM41, TBPL2,
TFAMP1, TMEM205, TMSB10P1, TMSB4XP1, TNFRSF10A, TOMM7, TRAJ30, TRAPPC3, TRAV12-3, TRBJ2-3, TRBV29-1, TRBV9, TRMT1, TSPO, TSTD1, TXNP5, UBBP2, UCKL1, UQCR10, UQCR11, UQCRQ, VAMP5, VCF1, XPA
